Organism: Mus musculus
Source: miEAA, GO Annotations indirect mature

microRNAs (8):
mmu-miR-362-5p mmu-miR-758-3p mmu-miR-223-3p mmu-miR-7b-5p mmu-let-7b-5p mmu-miR-34b-5p mmu-miR-340-5p mmu-miR-24-3p

microRNA set: neuronal dense core vesicle membrane (GO:0099012)
